GO term: metanephric cortical collecting duct development
Species: Homo sapiens
Database: Gene Ontology annotations
Description: The process whose specific outcome is the progression of the metanephric cortical collecting duct over time, from its formation to the mature structure. The metanephric cortical collecting duct is the portion of the metanephric collecting duct that resides in the renal cortex.
Identifier: GO:0072219
Parent terms: is a cortical collecting duct development
Aspect: biological process
Evidence codes: IEP expression pattern

Genes annotated directly (1):
- PKD2 (polycystin 2, transient receptor potential cation channel): involved in, IEP PMID:11891195
